# LNZTA3WT4

Organism: Homo sapiens
Source: Harmonizome dataset DepMap CRISPR Gene Dependency
Set type: cell line
Association: gene-cell line associations by sensitivity of cell line to gene knockdown
Measurement: relative cell proliferation

cell line derived from Glioma Tumour (Cell Model Passports, SIDM01220)

Genes (1024):
CYP2R1 PUS7L HRNR LINGO4 OTUD7B HTATIP2 CNGB3 SEMA6C MLLT11 PDE3B ARRB2 P4HA1 ARHGAP6 NECAB3 CAGE1 IRAK4 C9orf152 S100A16 CA14 CTSS TDRD12 RIIAD1 CGN SERPINB4 CHD1L
SERPINB3 GOLPH3L AQP9 BPIFB6 SPRR4 SGCG IVL CFAP141 CELF3 POLR3GL B4GALNT1 C1orf54 RORC MRGPRF ADAMTS20 AADACL3 BPIFB2 SELENBP1 SCUBE1 FGF4 NUP210L SPANXN4 CALCA PIP4K2C DNAJB7
IL2 MUC16 LCE3B TRIM3 NDRG3 CCNDBP1 SCN5A TCHH CDC42BPG BNIPL CXorf65 KIF5A ITGA10 CD160 TMPRSS4 KPRP SPRR3 IL21R GJA5 FGF19 ZNF208 GDF5 TDRKH TTLL12 ITGBL1
NEMP2 DUSP15 BOLA1 EHD1 GAP43 HSD17B3 S100A10 COX4I2 INPP4A ZNF549 ABHD10 AVIL PLEKHO1 CAMKV MGAT3 GABRR1 ARL11 C1orf50 IGHMBP2 SGTA POM121L2 HAVCR2 ANXA9 LIPF CBFA2T2
SGTB SACK1F ANKRD35 RD3L UBE2D4 SLF1 ARHGEF37 LRRC59 CNGA1 KRABD2 MINDY1 CARD14 TM9SF4 HMX1 GAA ARHGAP9 GEM PXMP4 TM9SF3 THEM5 MAP4K2 LRRC36 BAZ2B WDR38 CNTD1
ECM1 MAEL VAMP5 JAML ACSS2 NEK2 TMOD4 CALCB ECHS1 DEFB124 ASPA USP31 DYNC2I1 THAP10 ADAM28 OTUB2 RFX5 GCNT4 SYCE3 EBF4 C1orf56 LZTFL1 CD40LG ANKS6 OAZ3
DDIT3 CLK3 LOX SLC36A4 TIPE3 KCNE5 HIP1R FCER1A CALM2 PPIB ARMH1 GPR176 SLC29A1 NCKAP5L S100A6 PTGER2 OAS2 ZBTB33 PTRH2 GKN2 LIX1L C2CD4D DNAL4 CTBS SOX18
GABPB2 TBX6 DYNC2I2 ZNF227 HORMAD1 EHD4 ANKRD34A MGST2 PLK2 PSMC3IP CCDC9B MYEOV STYX PPP3CC PHOSPHO2 IFNK LTBP3 TIPE2 RWDD3 CCDC62 LTK PYGM IL5 NAPSA CXCL9
KCNH3 ZNF528 C1QTNF8 CD300LG BCL9 WNT1 PRSS50 TTC31 AKAP8 ASIC1 PLAAT5 TMPRSS3 BPIFA3 PRKAB2 ADAMTSL4 IL36A HNRNPLL TBKBP1 PRIMPOL CDX1 SVEP1 METTL5 MCHR1 CNNM2 DIAPH3
GPD1 STX1B BPIFB4 CEP44 ZNF700 H2BC17 PDYN EGF TXNDC17 MAMLD1 PRMT3 MEI1 NBL1 KIF2A VAMP8 TRIM23 P2RY10 FIMP1 R3HDM1 SP4 KLK1 BTBD2 IFI35 ZNF432 HSD11B2
CPT1B GSDMC ZNF44 CWC27 COMTD1 TGM4 OSGEPL1 GLI1 GRAMD2A FBLN1 LCE3C PDE6H OSBPL8 DRC5 LYSMD1 RBM27 NRIP3 INO80C PSG3 S100A5 TSPAN31 GRXCR2 GSAP GPNMB GRIA4
BTC CWF19L1 CCDC148 C11orf58 TNFAIP2 C8orf76 UBE2D1 GIT1 BMPR1B RAB3IL1 CCDC15 TMBIM4 ABCC11 NOL4L ABCC3 DERL1 RABEP2 LIN7C ETNPPL CDC50B PDE7A CIART DRC7 ZNF461 MYLK2
C5 ZNF75D ERI1 TNRC6B ZC3H7B IDS ATP12A NDNF PRDM15 TXNIP KMT2E SLC25A20 MAP3K19 NUDT17 CDCA7L L3MBTL2 CKMT2 HS3ST4 RASGRP2 TAS2R41 CRIPT AIPL1 ZNF616 NRAP SURF4
DCK SPATA22 AGAP2 PKNOX2 PATL2 GNS ABTB3 WRN BMP6 FAAH SUN2 WIF1 TTC39A LCE4A AKNAD1 FUT1 ANP32E ASNSD1 CPN2 GRM2 ZNF610 BCL2L10 FANCC ITPRIP AMOT
ALPI SPP2 FBP2 CCM2L C20orf144 MOSPD3 EEF1AKMT3 PAK6 ERBIN FAT4 BCKDK TMEM209 HCK USP44 MALSU1 NAXD NADK AKT3 ZNF790 DCLRE1C STAP1 GJB6 C12orf56 DHRS13 FUT4
SMO SLC10A2 ACSF2 PTGDR CAPN13 CYP27B1 LAT IQCF5 INA TMEM116 SMR3A PGBD4 CLEC3B H3C12 MUL1 ARMC12 B3GNT4 THAP12 KLK2 C12orf75 SEC23A TTPA MPP4 CYP11A1 SLC25A14
LNP1 BEAN1 STK38 PDZK1 RAB1A CRACD TBK1 CRP TREX1 ZNF14 PIAS3 UPP2 EBLN1 SUSD1 PNPLA5 BOD1L1 CDC14A SLC26A6 DEUP1 FBXO2 GLYCTK SPATA2 CARTPT PLA2G5 KRTAP21-3
CKAP4 H3-4 RANBP3L ZNF687 ZMYND15 SEL1L2 ARNT LATS2 NAA16 TSPAN13 GPRASP1 CCP110 BTG1 MOCOS ZNF607 FGFR1 PTPRF CATSPER2 NDST4 OLFML1 FMNL1 KEL CES2 EFHD2 CPXCR1
C14orf119 NTN1 DVL2 PCDHB10 MATCAP2 TCP11L2 INTU HNRNPD KCNV2 MTAP ERGIC3 APEH PRDM5 CTSK DNMT3B DAG1 IRAK3 STX17 ACSL5 PGP IQCF1 CORO6 TMEM234 PLA2G4D KBTBD3
FMO5 GJB3 H4C4 MYZAP WDR6 ARMH2 LHPP EXTL3 ASRGL1 CHSY1 PTGR1 PPY POFUT1 ASCC1 ALS2 SLC13A1 OTUD3 C1QC PGAM2 RAD54L2 GPR87 POGZ RBM26 CAAP1 DGKA
CSPG4 ANO3 ARL2BP PRR5 H6PD REEP1 GOLGA2 GLOD5 USP29 DISP2 USP11 SLC29A2 CCDC7 SELP ST14 TRAPPC13 DEFB118 SNX14 RPS6KA4 DOC2A ZZZ3 ARHGEF33 GPA33 PROCR ITPKA
ADAMTS6 CELA1 MKLN1 TIGIT KLK3 SUN5 ZNF845 MRM1 CSN3 ALDH7A1 PDLIM4 TSPAN3 QRICH1 NFE2L1 NKTR CDC42SE1 CA12 NFATC2IP EZH1 DUSP12 SLC25A17 SMCO1 CSF2 S100A14 REST
YLPM1 BEX4 ST6GALNAC1 LRRK2 TPCN2 PHLDA1 HJV LCE3A FIBIN HLA-DQB1 EDN2 EVA1C DNM1 RBIS PRR14 PLA2G4E PRUNE1 ODF2 TRIM9 TRIM16 RALY GNRH1 POFUT4 TCN1 TLE1
FADS1 SCRT2 TMEM89 GCC2 CEACAM1 PRDX1 PIGY DHX35 WNK4 BAG5 HDAC10 PTCH2 FREM2 PSMA8 BEND6 CHST14 CEP250 FBXO47 SCAMP5 BPIFB1 SHD AKR1C3 DPP9 VOPP1 FHL3
ZNF148 PEX11B NAV2 BCKDHA MVP NOCT TUFT1 MYO1E SLC27A4 PPM1A ACP5 AMOTL2 CDKL2 GALNT6 KDSR PTPN3 CSAD MYLK4 COL25A1 ENSA MANSC4 IP6K2 TMED6 SLC14A1 ZBTB39
TROAP RNF149 SPATA9 DALRD3 KIF12 DNAJC19 TCF15 CKAP2L GRN TTLL9 SNAI3 S100A3 TMEM45A CDH17 YPEL3 EGLN1 GPANK1 PHF7 PCM1 DNASE2 ADAM11 RANBP10 POR CPXM1 RECK
AHSA1 FKBP15 RTP3 PDGFRA PGLYRP1 ANKRD50 TOB1 KLHL42 PRKCH AQP5 CZIB SEC16B LYLDT1 TAGLN3 KRTAP27-1 DOCK11 PLPPR1 LRIG2 LAMC3 PRUNE2 FRMD5 CCR10 HOXD11 FBXW12 CSF3
TSFM ATXN2L PHF10 MPP1 ADAMTS1 ACADL PPARGC1A IPCEF1 TNFRSF9 MICU1 XKR7 FRS2 FBXL13 TMEM69 BDNF SIRAL2 PLA2G4F TMEM39A POC1A EDAR PCP4L1 KIAA0753 CAB39 ZNF442 NRDC
DCAF8L2 SLC4A1AP MAPK11 BIRC3 ERCC5 CAPSL TMIGD2 ARL14 AMBRA1 GPATCH8 DUS4L MCMDC2 PRG4 HELLS CYP4X1 KPNA6 UFSP2 KRTCAP3 RETREG1 SHCBP1 RUNDC3A HMGCLL1 CDK5RAP3 FAM43B PRKACB
MAP2K7 RPRD2 PTGR2 JADE3 WDR76 C20orf173 CHKB C3orf38 GSG1L CPA4 KRTAP23-1 DAND5 POU2F1 PITRM1 SLC5A2 CYP1A2 C19orf44 SEC24C SEPHS1 SBK1 LDAH CSF3R PHF2 SEL1L SMC1B
MBNL1 EXT1 RAB43 DMC1 FOXE3 HSF2 SLC2A7 TACR2 PSME2 ABCA1 ARHGAP35 CHID1 ZBED6 MAP2K4 LMNB1 CYB5R2 MEIOC ITGA7 UGT1A9 RRP36 ESRRA SNTA1 RORA SEC23IP WNT4
ZNF177 ZNF12 INTS13 S100A2 APOA4 TMCO4 PURB ACY1 ADAM18 SNCAIP ZNF791 GCSAM ACOT2 RAB28 PRKCB HMOX1 KLF2 IL6ST LACC1 LCLAT1 HLA-DPB1 CHADL ARMC6 PPIC NDST1
BCL7C TLCD3B ITGAX VLDLR SLC22A9 APCS ILDR1 NIBAN1 PDK2 MTIF2 EPOR LAMC1 CTNNA3 DPYS RHOF AANAT CPT2 IZUMO1 SLC48A1 IQCC HSD3B7 XYLT2 UBE2A GADL1 PTDSS1
GGCX SCNM1 CCDC12 PUS7 TFCP2L1 ZNF763 CLOCK LCMT2 TMEM270 CALR UNC5D COL21A1 CNKSR2 CCDC71 ZNF771 CDK13 MORN2 SERPINH1 SNAP91 TMEM67 LEMD2 LOXL3 SERPINB10 LCE1B ZNF214
PMFBP1 ACAD8 SVBP ZYG11B OTOL1 BICDL1 LARP4 CEP104 ARHGAP29 PCMTD1 OXSM MFAP3L MLC1 CDC42SE2 KLHL21 IRX1 KCNH8 SLC4A8 GDF9 REP15 ZNF850 SACK1C RNF123 JUN TEF
ARX UBN2 KDELR2 HP1BP3 PLCD1 SLC6A5 SLC44A1 SULT4A1 C1orf105 CARMIL1 NPBWR2 GPR137 NMI DAPK2 CDS2 AOC2 NKAPD1 OMG ASGR1 SLC39A9 NONO ABCA4 IGFBP1 FCRLB CDIN1
DEFB115 NPFFR2 ATAD2 MXI1 CCDC51 NSMCE4A RIF1 ZNF667 DNAH1 IFNB1 MAP3K11 FNBP1L CRAT ENPP7 IL7R IGSF9B ZNF143 PWWP2A EDN1 TMEM223 SMARCC1 UBAP2 TAL2 TMEM161A INHBE
BCDIN3D RSPO4 CLDN14 ZNF562 CFAP47 RIPOR1 ZNF701 ASPHD1 GCSAML HSP90AB1 KPLCE ZFR2 TMEM176B MPPED1 BICDL2 PDLIM1 HSF5 ZSCAN4 TMPRSS2 CD9 DENND2C KCNJ9 NEXN DEFB1 EPHA2
FICD DNAJC16 DRD2 PIK3R5 GCK GPR171 DLL4 CSDC2 CHPF2 RBFOX2 FAM111B APLNR WNT3 ADAM33 CRISP2 SLC9C2 CNIH1 GUCY1A2 HOXD10 S100A1 KCNMB4 ZNF506 PDF PSMB11 REC114
PRKAR1A GPC2 GOLT1B FAM124B MARVELD3 VIT ZFPM2 ARG2 SMPD3 FOXS1 SLC46A3 KANK4 CERS5 TBC1D30 DENND5A MAP1LC3A PRSS8 TMEM109 PDE9A PRR35 LSM1 TMT1A CNOT4 MORF4L2 NLGN1
VSTM2L ACTA1 IGSF6 CASZ1 IKZF5 SFT2D3 ALG12 SNAPIN ARPC1B UGT2B4 CES5A NSMAF CGRRF1 C6orf52 ZNF747 TRPC4AP EOMES KLK11 TIGD3 TGFBR1 BCL2L11 COG2 TRAF4 MT1F

Link: https://depmap.org/portal/cell_line/ACH-002269
